# inositol-1,2,4,5,6-pentakisphosphate 5-phosphatase activity

Organism: Nakaseomyces glabratus CBS 138
Source: Gene Ontology annotations
Aspect: molecular function
Evidence codes: IEA electronic annotation

Catalysis of the reaction: 1D-myo-inositol 1,2,4,5,6-pentakisphosphate + H2O = 1D-myo-inositol 1,2,4,6-tetrakisphosphate + phosphate.

Genes annotated directly (1):
- INP53 (INP53): enables, IEA

Identifier: GO:1990651
Parent terms: is a inositol pentakisphosphate phosphatase activity
